Disease: autosomal recessive nonsyndromic deafness 44
Species: Xenopus tropicalis
Database: Alliance of Genome Resources disease annotations
Description: An autosomal recessive nonsyndromic deafness that has material basis in mutation in the ADCY1 gene on chromosome 7p12.
Identifier: DOID:0110501
Synonyms: ADCY1-RELATED CONDITION; autosomal recessive deafness 44; AUTOSOMAL RECESSIVE NONSYNDROMIC HEARING LOSS 44; DFNB44
Parent terms: is a autosomal recessive nonsyndromic deafness
Evidence codes: IEA electronic annotation

Associated genes (1):
- adcy1 (adenylate cyclase 1 (brain)): implicated via orthology, IEA based on ADCY1 (Hsa)
